# luminal surveillance complex

Organism: Rattus norvegicus
Source: Gene Ontology annotations
Aspect: cellular component
Evidence codes: IEA electronic annotation; ISO sequence orthology

A multiprotein complex that recognizes ERAD-luminal misfolded substrates and brings them to the ubiquitination/extraction machinery. In yeast, this complex consists of Yos9p, Kar2p and Hrd3p proteins.

Genes annotated directly (3):
- Sel1l (SEL1L adaptor subunit of SYVN1 ubiquitin ligase): part of, ISO
- Erlec1 (endoplasmic reticulum lectin 1): part of, ISO
- Syvn1 (synoviolin 1): part of, IEA; ISO

Identifier: GO:0034099
Parent terms: is a endoplasmic reticulum protein-containing complex; part of endoplasmic reticulum lumen
